Organism: Xenopus tropicalis
Source: Gene Ontology annotations
Aspect: biological process
Evidence codes: IBA biological aspect of ancestor

Genes annotated directly (1):
- qrfp (pyroglutamylated RFamide peptide): involved in, IBA

Further genes annotated to more specific terms (5):
dmrt3, sez6l, gabra1, sez6l2, btbd9

GO term: locomotory behavior
The specific movement from place to place of an organism in response to external or internal stimuli. Locomotion of a whole organism in a manner dependent upon some combination of that organism's internal state and external conditions.
Identifier: GO:0007626
Synonyms: behavior via locomotion; locomotion in response to stimulus; locomotory behavioral response to stimulus; locomotory behaviour; locomotory behavioural response to stimulus
Parent terms: is a behavior
Child terms with annotated genes: adult locomotory behavior (4); larval locomotory behavior (1)
